Cell type: Activated natural killer cell, Blood
Species: Homo sapiens
Database: CellMarker 2.0
Papers: Extent of Cytomegalovirus Replication in the Human Host Depends on Variations of the HLA-E/UL40 Axis. mBio 2021 (PMID 33727352)
Tissue: Blood
Condition: normal

Marker genes (5):
- NCAM1 (neural cell adhesion molecule 1): reported as CD56; experiment (PMID 33727352)
- B3GAT1 (beta-1,3-glucuronyltransferase 1): reported as CD57; experiment (PMID 33727352)
- CD2 (CD2 molecule): experiment (PMID 33727352)
- KLRC2 (killer cell lectin like receptor C2): reported as NKG2C; experiment (PMID 33727352)
- LILRB1 (leukocyte immunoglobulin like receptor B1): reported as ILT2; experiment (PMID 33727352)
